Disease: limb-girdle muscular dystrophy
Species: Saccharomyces cerevisiae S288C
Database: Alliance of Genome Resources disease annotations
Description: A muscular dystrophy that is characterized by weakening of the muscles of the hip and shoulders which comprise the limb girdle muscles.
Identifier: DOID:11724
Synonyms: Erb's muscular dystrophy; Leyden-Mbius muscular dystrophy; limb-girdle muscular dystrophies; Limb-Girdle Syndrome; myopathic limb-girdle syndrome
Parent terms: is a muscular dystrophy
Child terms with annotated genes: inclusion body myopathy with Paget disease of bone and frontotemporal dementia (4); diaphyseal medullary stenosis with malignant fibrous histiocytoma (1); autosomal dominant limb-girdle muscular dystrophy (4); autosomal recessive limb-girdle muscular dystrophy (9)
Evidence codes: IEA electronic annotation; ISS sequence or structural similarity

Associated genes (2):
- GLR1 (glutathione-disulfide reductase GLR1): implicated, ISS based on PYROXD1 (Hsa) PMID:30515627
- RQT4 (Rqt4p): implicated via orthology, IEA based on TRIP4 (Hsa)

Further genes annotated to more specific terms (16):
CDC48, HMG1, HMG2, HRP1, MEU1, MNN14, MNN4, MTR10, NOP13, PMT2, PMT3, PMT4, PMT6, PSA1, RPT6, SIS1
